Organism: Mus musculus
Source: SMPDB, Enrichment Map gene sets
Note: members projected from human orthologs

Genes (8):
Gnaq, Prkcb, Gng2, Nfkb1, Hrh1, Gnb1, Itpr1, Plcb1

Pathway: Dimetindene H1-Antihistamine Action
Identifier: SMP0057582
